RHOBTB1
Homo sapiens, miEAA, NPInter mature

microRNAs (80):
- hsa-miR-1233-3p
- hsa-miR-1245a
- hsa-miR-1270
- hsa-miR-1271-5p
- hsa-miR-1289
- hsa-miR-129-1-3p
- hsa-miR-129-2-3p
- hsa-miR-130a-3p
- hsa-miR-130b-3p
- hsa-miR-135a-5p
- hsa-miR-135b-3p
- hsa-miR-141-3p
- hsa-miR-142-3p
- hsa-miR-143-3p
- hsa-miR-144-3p
- hsa-miR-146a-3p
- hsa-miR-148a-3p
- hsa-miR-148b-3p
- hsa-miR-152-3p
- hsa-miR-15a-3p
- hsa-miR-183-3p
- hsa-miR-1915-3p
- hsa-miR-200a-3p
- hsa-miR-204-5p
- hsa-miR-211-5p
- hsa-miR-2115-3p
- hsa-miR-219a-1-3p
- hsa-miR-298
- hsa-miR-29a-3p
- hsa-miR-29b-2-5p
- hsa-miR-29c-3p
- hsa-miR-301a-3p
- hsa-miR-301b-3p
- hsa-miR-3065-3p
- hsa-miR-3074-3p
- hsa-miR-30a-3p
- hsa-miR-30b-3p
- hsa-miR-30c-1-3p
- hsa-miR-30d-3p
- hsa-miR-30e-3p
- hsa-miR-3119
- hsa-miR-3143
- hsa-miR-3156-5p
- hsa-miR-3180-3p
- hsa-miR-340-3p
- hsa-miR-34a-3p
- hsa-miR-34b-3p
- hsa-miR-34c-3p
- hsa-miR-370-3p
- hsa-miR-384
- hsa-miR-410-3p
- hsa-miR-4261
- hsa-miR-4269
- hsa-miR-4276
- hsa-miR-4295
- hsa-miR-4305
- hsa-miR-4310
- hsa-miR-454-3p
- hsa-miR-491-3p
- hsa-miR-495-3p
- hsa-miR-497-3p
- hsa-miR-505-3p
- hsa-miR-519a-3p
- hsa-miR-519b-3p
- hsa-miR-519c-3p
- hsa-miR-526b-3p
- hsa-miR-576-3p
- hsa-miR-590-3p
- hsa-miR-610
- hsa-miR-620
- hsa-miR-623
- hsa-miR-625-3p
- hsa-miR-658
- hsa-miR-708-3p
- hsa-miR-758-3p
- hsa-miR-767-3p
- hsa-miR-890
- hsa-miR-938
- hsa-miR-942-5p
- hsa-miR-96-3p
